Curated Gene Ontology annotations of one organism
Evidence codes: ISS sequence or structural similarity

response to estrogen (biological process, GO:0043627)
- A0A0A1CNR3 (Histidine kinase/HSP90-like ATPase domain-containing protein): involved in, ISS (occurs in liver)

cytoplasm (cellular component, GO:0005737)
- A0A0A1CNR3: located in, ISS (part of liver)

nucleus (cellular component, GO:0005634)
- A0A0A1CNR3: located in, ISS (part of liver)

Organism: Gobiocypris rarus
